# Intracellular Membrane-Bounded Organelle (GO:0043231) (part 2 of 2)

Organism: Homo sapiens
Source: Enrichr library GO Cellular Component 2026
Set type: genes annotated to a Gene Ontology cellular component
Resource: http://www.geneontology.org/

Genes, continued:
CAD, ZNF503, SETD5, MAP2K7, PSMD1, DUSP9, SMYD2, ZNF491, RBM38, ZNF480, PPIL4, FABP4, MAK, MAEL, IRF1, POLR1E, CEBPG, BHLHE40, NSMCE2, PHF7, SENP1, UTP3, CDADC1, RPL7A, ATXN1L,
ATF7, CYP2A7, SOX8, DIS3, STAT2, HINT1, ZNF18, CBX2, SLC35B1, ITGB3BP, SCGN, PSMD3, BIRC3, SS18L1, FANCL, ZNF780B, TGFBR1, AGTPBP1, DDOST, HINT3, DMWD, FAM50A, NSFL1C, ORC6, RPL23A,
RALY, MAGEB3, SMC2, ZNF705B, OAZ1, CSRP3, LARP6, CD74, RIF1, ZC4H2, NKX3-1, MPHOSPH8, TBL1X, FEZF1, S100A6, FAAP100, ZNF479, PRPF18, MYCN, KDM4E, ZMYND8, RBM3, ZNF329, TRMT6, C2CD4A,
MX1, STYX, ZNF71, PPP2R5E, DNAJB1, PFN1, NFXL1, LITAF, UBN2, ZNF142, BRDT, FABP7, VPS26C, SRSF7, ARMC5, SLC35F6, CDC6, ZNF706, ESPL1, EWSR1, ZSCAN32, NUDT1, NCOA7, CCAR2, PPRC1,
ZNF639, KRT2, PKD2, SESN1, ZBTB43, TSC1, SNX19, SALL3, CELF2, ATF3, PGK2, ARHGAP19, USP7, CDY1, USP17L10, CUTC, PRMT5, ZNF264, MCM3, LMO7, SPAG6, CASP8AP2, TRAF7, EYA3, CABIN1,
LOC122539214, DSG1, MKNK1, DACH2, WAPL, CIB1, H2BC1, HOXD10, STRADB, BCL10, KRT1, JRKL, NR1D2, CCND1, MOB1A, FAM241B, BNIP2, RUVBL1, CTDSP1, HSP90AA1, GATA1, PABIR2, ZNF35, NR2E3, ZNF536,
SUMO1, RFX1, KDM6B, PRPF3, SERF1A, ZCWPW1, SERPINB6, ZNF655, NKX1-1, HDGFL2, PKDREJ, ORC5, CYP2C18, FIRRM, H1-8, ZNF444, LIG1, PSMB11, RPS6KA2, TBL1Y, ZFP92, PPEF1, MEIOSIN, SIRT1, SP6,
PRKAB2, HNRNPL, RBM22, BABAM2, NFRKB, NCAPG, CBLL1, SPACA9, IQCN, NXN, HENMT1, PA2G4, USP17L21, PKP2, GADD45G, ZNF443, OLFM2, ZNF276, MSC, TIGD6, PPP1R7, RBM4, ING1, RBM15, PER1,
SYNE2, DYNLL2, XRCC5, BAG3, GNAS, DEAF1, ZNF658, SNRPG, SATB1, KIF20B, TIGD7, ZNF445, ISX, GLI2, ZNF296, ZNF48, TCF20, MMP12, TP53TG3, TSC22D4, NUCKS1, GLIS3, ACTRT1, ATF5, CDK16,
CDC5L, ATXN7, ETV6, ANKRD42, MSRA, MXI1, ZNF385A, RAD51AP1, RAI2, NFATC4, PTF1A, LAGE3, ELANE, IKZF1, SLFN12, LOC124905412, GLI3, TRIM66, PHF5A, ACTR5, NT5C, ITPKA, CRBN, RNH1, MBD2,
ZNF565, TCF21, SMARCA5, GPATCH3, EXOSC7, PABPC4, ITSN1, PPARG, F2R, NR2F1, CDK15, MAPK1, QRICH1, H3Y1, ZNF132, ZNF286A, MAP6D1, RACK1, ZNF680, PPP5C, RD3, H1-3, RAMAC, SOX21, NUDT5,
CILK1, PAFAH1B1, FERD3L, SMAD6, CWC15, RYK, IRX4, TBR1, MFAP1, RPL9, FOXD3, SCAI, TMEM192, ZNRF2, METTL14, YOD1, IPO5, MAGEB6, ZNF652, APOBEC3G, KMT5A, DLD, SRP54, DSP, ING5,
FLII, MCIDAS, MAML3, BTG4, GABPB1, RTKN2, RBAK, EPHX3, ZNF654, BHLHA9, PSMB1, MRTFA, MAGEA12, IRF2BP2, FAF1, YARS1, ERCC8, ACOT13, ZNF24, CXXC1, OSGEP, PHC3, KLF2, ZNF273, RAD17,
MYBBP1A, TCF7L1, IRX6, CCNL2, NOL9, PRPF39, PNKP, ARPC3, VAX1, ZNF34, ADAP1, BNIP3L, DDX6, MEF2D, ZBTB21, MZF1, NR5A2, HNRNPDL, CMPK1, USP36, CRYAB, HDAC1, HSPB6, LIN52, IGF2BP3,
SIRT2, DLST, GOLGA8J, TAF6L, MAGI2, IKZF3, DMRT3, BCL11B, NPLOC4, EID2, SAAL1, SRPK3, SLC2A4RG, ZGRF1, SYCP2, ZNF248, HNRNPUL1, MED20, NR1I3, ZFP30, TLX1, EIF5A, GNPDA2, TAF6, PTBP3,
WDR76, TRAPPC2B, FOXA3, TESC, TAF11, AGAP3, PTPN13, DLX3, PDGFRA, ZNF207, TEAD1, SSX4, ZNF774, MT2A, PSME4, DNMT3B, ZNF397, GNL1, TPRX2, ZNF646, AJUBA, ALPK3, TRAIP, YBX3, SF1,
KRABD1, REV3L, HIPK4, UBXN2B, FTO, ZNF547, GATA4, RNF2, YBX2, DNASE1, CYP2U1, REL, LMCD1, TSHZ3, ZNF628, TOR1AIP1, PTK2, ZNF761, ZNF688, BAP1, ZC3H8, RARG, ZNF727, FOXO3, NME1,
TRIM32, CGGBP1, ATP5F1B, DIAPH1, SMOX, AZGP1, TC2N, HDGF, DPF3, MBD3L3, STC1, DNAAF4, TFDP1, ZC3H14, SPANXC, RAD50, ZNF703, SAXO6, RXRG, AURKA, MAGEB18, CALM1, SLC35H1, MCL1, KDM8,
USP17L7, ETF1, ZNF12, GRB2, ZNF30, USP38, MYSM1, RNF220, CDCA5, PPARGC1B, GAMT, HSBP1, MYLK2, ADARB1, DMC1, HCFC2, STK24, STRADA, MDFIC, RBFOX2, NFKBID, ARG1, ZNF320, ZNF550, HIKESHI,
HOXA7, TFEB, VENTX, CFAP45, DCUN1D2, ZNF585B, UBE4A, KLF1, CSE1L, ZNF600, COQ7, PRDM12, GET1, MUS81, RANBP6, GLI4, CYP2C8, SYNPO, WBP2, CYLC1, TUBB4B, ESX1, ZBTB40, TNNI3K, BET1,
FOXR2, GTF2H3, ASCL1, SYNPO2L, MYRFL, PKIA, CELF5, SSBP2, RANGAP1, CEBPE, BIRC6, CCAR1, EEF1A2, HSPB9, WBP2NL, MORN3, PPARA, EIF2B5, SCRT2, RRAGA, RAB29, RBP5, POLR2G, LMX1B, MBD6,
ZNF626, PPID, GMNC, ZNF546, SPANXA1, NCOA6, USP45, EXOSC6, SOBP, TRMT61A, ZBTB42, ZNF730, VDAC1, RORC, RNF6, SMARCD3, H2BC13, APPBP2, GOLGA8R, ESRRA, ABCA1, BAX, ZNF518A, STX2, LARP7,
RB1, DHX36, RPS6KA5, ZSCAN1, FAM120C, YWHAQ, GPN1, H1-10, LPIN2, APOBEC3H, NKTR, MCM8, NUDT21, MYRF, PLSCR4, OAS1, CINP, DPY30, PTPN2, AGO2, NCOA2, BASP1, MYCBP2, ZNF138, ZNG1C,
ZNF606, POLR3GL, HUWE1, MBNL1, ZNF385B, CPSF1, LRWD1, PRMT2IP, CNOT8, PAXIP1, ADAT3, TOX, GPC4, CEP290, CLIP1, ZNF407, DENND1C, RBMY1B, ZNF721, PCGF6, LACC1, ZNF431, CHD1, H3Y2, ZNF253,
NEIL2, SWI5, JADE2, RPL17, ZNF69, MAGEA6, GPATCH2, FOSL1, CBX5, MAML1, SUPT7L, TES, METTL23, DAPK1, MYCBP, CRX, CYREN, POLR2A, SAMD11, HNRNPCL1, TOPBP1, FOXC2, ZNF205, CDK4, SKP1,
XPO5, ASPSCR1, POLR2I, MBD3L5, ADNP, MAF, WDR5, CNPPD1, MYNN, DFFA, PKM, TFAP2D, ANAPC5, SENP5, MTREX, LHX1, PBRM1, ZNF595, USP17L22, EEF2, JUNB, FABP5, ARID5A, CALB2, ZNF549,
TNFAIP3, FASLG, ZNF283, SATB2, SSBP1, GNA13, DYRK1A, USP50, S100A11, STAG3, UBE2H, DDX39A, AIFM1, ANG, PPIE, GTF3C1, TYK2, ISG15, ZNF892, ZFHX4, ACSS2, MAPK6, UBE2L3, ZNF461, IFI16,
H2AC14, MAGED1, TCF15, SOHLH1, CTBP1, GPBP1L1, CCDC85B, TOMM34, HSPB1, ZNF638, ARHGEF5, CITED4, CFAP74, PAX9, DDX39B, IRX1, SMN1, ABRAXAS2, FANCE, RMND5A, CDK10, RNF169, RBMX, DRC11, BRD7,
SYAP1, NIT1, FOXD4L1, RBM8A, FSTL3, BRD1, MAPKAPK5, MAPKAP1, TBX1, GCM2, PITX2, POLR2K, USP5, PIP, PYDC2, NKX2-1, SUMO3, LETMD1, CPHXL, MXD3, FGFR2, DICER1, DCUN1D5, LDHA, THUMPD2,
PLRG1, ALKBH8, PLK1, OLIG3, PIK3C2B, CLN3, CEBPA, WDFY1, DEFB106A, ZNF805, HIF3A, PLAG1, NMI, WWTR1, ABCA12, MUSTN1, BARX1, SIK2, ELAC1, DOCK10, FRA10AC1, PPP4R2, IRAK3, ZNF335, SF3B1,
MICAL2, HIF1AN, SIM1, TFE3, ZNF114, SF3B6, CYP2J2, NSMCE4A, APP, PIH1D1, BRSK1, PRMT1, BCORL1, NEIL1, PHF3, MRPL19, SPATA18, ZNF516, PPIL2, DUT, LGALS9, SERBP1, BATF, ADIRF, MEF2A,
ARL2, PDE4DIP, CT45A10, JPH2, RING1, FGF1, CDKL1, CYP3A5, SEMG2, ZNG1A, ZNF528, RUVBL2, PRKD2, TEKT1, TCEAL7, KDELR1, HOOK3, USP35, USP28, COPS4, LMO3, ENDOG, ZNF423, DLGAP5, ASCC2,
CHTF18, BEX4, RANBP1, MAPK3, SP5, NHERF2, ALKBH5, ZFP82, HSP90AB1, ZBTB8B, ZNF7, DHCR24, RRP1, TRIM7, METTL22, H1-4, ZNF367, PTGES3L, SUZ12, CT45A3, GTF2IRD2B, LAP3, CHRAC1, H2AJ, SGMS1,
RAD23A, PSME3IP1, SDCBP, MACROD1, CYP39A1, PRAME, ZNF708, FABP3, BCL6, MBD3L1, NFX1, AHCTF1, CBY1, ELK4, MYH9, DUS1L, RFWD3, EIF2AK1, BSX, ZNF250, UBE2N, SNRPB, ERH, MYH10, RSRP1,
PSMC5, PIDD1, SLC25A6, ELP6, CUL3, TRMT1, CHTF8, ZNF682, IKZF5, PHAX, PARP2, DOK1, MEOX2, TSLIG3A, CARD19, USP17L1, YWHAZ, PGR, CDIP1, CYP2A6, PCLAF, CSTF2, H2AC25, S100A8, ZNF174,
NFATC2, ZNF92, ZNF429, MTOR, REXO2, TFAP2B, SERPINA3, TTI2, GSC2, PANK2, CTPS2, ZNF346, LIG4, TWIST1, POR, MACROH2A1, H2AC12, PFKM, TRMT10C, VGLL2, STK35, PCYT1A, SLC25A11, SPAST, TUBA1A,
CFL1, HSBP1L1, MOSPD1, BCL2L12, FAM111A, VGLL1, COPZ2, KDM4F, ONECUT3, WDR74, ZIC1, SUFU, ZNF32, RRP1B, USP16, PSMB2, LANCL2, MED24, BCL2, PHF2, WASL, ZNF436, HPSE, ZNF180, MCMBP,
TUBA1C, HMG20A, DYRK1B, NSRP1, ZSCAN18, ILF3, TBX4, ELF5, FBXO44, SOD1, ZNF578, IPMK, ADD1, ZNF609, ZNF487, CNOT6, SHMT2, WDR33, DCUN1D1, MYOCD, ZNF473, STK4, ZNF189, SNRPA, FIGLA,
PSMB4, SETX, SNX10, LHPP, CECR2, BATF2, JMJD7, CYP2C9, MSX1, ZNF212, POLE4, ZNF814, ZFP2, RIMBP3C, RGS8, ZBTB7A, ERI1, DYNLT4, TOX2, RPL5, SUPT16H, RAD54L2, POU2F2, ORC3, MAPK4,
ZNF337, EN1, ARPC2, PRDM14, PPIL1, SUV39H2, STAG2, AKAP3, IRF7, SOX18, CCS, DBR1, WBP11, KLF16, SRSF2, CDKL4, STK17A, SORBS3, HSD3B2, EIF4H, ZNF304, EIF4A1, ATF7IP, HMOX1, DUX5,
PHLDA1, USP17L18, GINS1, ZNF169, DUSP2, SPIN1, PBX1, WDR48, EXO1, PARP9, CDCA4, TNIK, ZNF391, PLSCR3, SPOPL, TRNAU1AP, HASPIN, PEX19, OTX1, ANXA4, NKX1-2, KLHL15, SHLD2, MAPT, FHL3,
C19orf33, ZNF607, MLF2, TSC2, PRM2, CDK5R1, NACC2, KDM5C, USP48, NUPR1, ZNF771, WT1, CLNS1A, MCM9, PRDM13, BCL11A, NAA16, INCA1, CSNK2B, ZNF140, DMRT2, GOLGA8O, SMYD3, APLP2, PRMT7,
ZIC4, NAA30, NUDT16, CWC25, RAD54L, E4F1, USP17L11, RREB1, CCDC69, STS, RECQL, AP4S1, CCIN, HAND1, INTS13, TMEM38B, HESX1, JUND, ZNF471, HNRNPA3, PADI1, DDX5, SMU1, NXF1, ELP3,
CT45A5, KMT2D, SMC4, ZNF791, ZNF556, NGRN, PTPN18, MAGEC1, ZSCAN4, PDCD5, CENPE, EVX1, RIOX1, RBM20, PPIB, ZNF717, CDKN1B, TLDC2, PHF23, ZNF385C, ZNF79, MDM2, RNF14, TSSC4, ESR2,
SF3A2, THAP5, TLE5, SCML4, UBE2D2, CMTR1, OCRL, MAFK, RNF7, RBBP5, UBTFL1, ZNF282, ZBTB5, THEMIS, LIN37, LTF, CHCT1, DUSP10, S100A9, HDAC4, PPP2R1B, HES3, MED28, UBE2E3, TADA2B,
ZFTA, EIF4E, FOXC1, RIPPLY3, PLK5, CPSF3, CDCA2, SMARCD1, HORMAD1, RBM15B, APBB3, ZNF827, CDKN1C, ZNF91, SREBF1, SOX17, ETS1, KLHL22, SIN3A, EIF5, STAT3, INKA1, DBP, TSSK6, RRN3,
TGFB1, FIGNL1, HIC1, ZNF57, SPEN, RERG, LMO2, FOXO3B, NAT14, TRIB1, PBK, SF3B2, ACTB, ALOX15B, N4BP2L2, FABP2, DAPK2, EEF1D, PADI4, CAVIN1, SUB1, PLTP, PRMT3, ANXA11, RBBP7,
ERBB2, ATRX, FAM120A, CBX1, ZGPAT, ZSCAN10, PLSCR1, GMEB2, ZNF764, DIAPH3, ZNF784, ABCA8, PAPSS1, PNLDC1, PYCARD, GTF2B, HIRIP3, STK17B, RGCC, FAN1, SLBP, RNF38, PERM1, DNMT3L, H2AC18,
CYP7A1, TERT, ZNF641, METTL18, DCLRE1B, ZCCHC12, NUDT11, UPF1, BLZF1, HSPB2, TARDBP, HOXD11, TBXT, ZNF581, NANOS2, RPS9, BIRC7, IMP3, GOLGA8Q, AXIN2, HOXC11, MAGEB1, BMI1, FOSB, POLR1A,
KMT2E, MIER1, PER3, SMC1B, INPPL1, TRAPPC2L, FEN1, ZNF792, MAGED4, OIP5, SETDB2, SMARCAL1, INKA2, BRD2, SINHCAF, ZNF267, TCF4, GCAT, ZNF467, AURKAIP1, MED25, LIPJ, SYNPO2, PSMD9, HES5,
PABPN1, CDKL5, MDFI, CSRP1, RPL6, NEK1, BOLA2, POU5F1, ZBTB3, ORC4, ZNF785, PADI6, RPS6KB1, STK38, GTF3C4, REXO5, TRIM21, GRHL2, GEMIN5, GTF2A1, DDX3X, SRY, YEATS2, ZHX2, POLQ,
GSK3B, GTF2H4, ATF2, ZNF676, POLR3A, HOXC13, FAM53A, XRCC4, MEFV, KMT2A, TCIM, TRNT1, PDCD2, POLR3C, SLC25A31, LSM2, CCNJ, EIF3G, NOP2, TEX15, FBXO43, CAMTA2, CHM, MAP6, PPIG,
PSPC1, TRIB2, KLF14, H2AC21, CCNQ, HMGN5, DNTT, MAPKAPK2, PSMA8, SYNDIG1L, INTS8, APOBEC3A, FOXM1, PAXBP1, CREB3L3, ZNF572, ALB, ZNF747, SMARCA1, API5, HNRNPF, RAD51B, SORBS2, HELB, STPG4,
PSMG1, GOLGA2, ESRRB, PSMD11, CTDSPL2, XAB2, TTF2, USP17L4, POLD2, PDS5B, BARD1, INSM2, RIDA, IER5, FBXL3, ZNF610, TOP3B, FBP1, ZKSCAN5, STAT4, ZC3H10, DNLZ, CIMIP2C, RNF111, EGR1,
GLRX3, MEF2C, FNDC3A, FOXN3, FAM81B, ASH1L, PHF14, RIMBP3B, CCNH, CPEB1, MKRN2, PALB2, ECT2, PRPF8, AP1S2, PABPC5, MLLT10, VRK1, TCEAL1, HMX2, AHNAK, KRT13, ELF1, SWT1, POLR3K,
DUSP3, ZNF486, ADAD2, TSPYL5, FAM9B, EXOSC5, FAM220A, AP3S2, TNKS, LOC728743, PPM1D, RFC2, PRRX2, POP1, PSMC6, SCYL1, ZNF287, GPC6, RRM2, CHCHD10, PROX1, TELO2, THRA, CRYGD, ERCC6L2,
CHD2, PRKCI, TPPP, PRC1, PMS2, MT4, IER2, HTATSF1, HSPA4L, PRDM10, H1-1, RANBP2, ABCA3, PFKP, ALKBH6, OLIG2, RBM5, SPDL1, RCAN3, HMBOX1, DDX19A, ZNF718, HYPK, STAT6, LDOC1,
MGRN1, TIMELESS, CHAF1B, TDP2, DNAJB2, UBE2T, SNAPC4, MACO1, GATAD2A, HMG20B, FOXI3, MXD4, PARG, USP31, TRMT1L, NCAPD2, ZNF266, ZFAT, CCNT2, ZNF773, MLIP, VRK3, FAM209A, GABPB2, EIF5B,
CHD6, ZSCAN5C, ZIK1, ZNF566, CCNG1, POLDIP2, ACR, AHNAK2, CYP2E1, ZBTB48, HOXA2, SIX6, UBXN2A, BARX2, TMEM91, ZNF449, MRE11, JMJD4, CDK9, DNAJB6, PQBP1, BNC2, DRGX, TFDP2, EHD2,
WDR77, GLIS2, VPS4B, CYGB, HMGN3, TBX18, CIBAR1, ZBED2, DAB1, SCRN1, MAPK13, CFAP298, TCF24, ZNF705A, PRDM16, CCDC62, MBD1, BABAM1, ZNF101, PAPSS2, NEIL3, ZNF93, CLU, ZNF699, RGN,
SEC14L2, FOXO4, MAPK14, HMGB1, ARRB1, ZNF70, SRSF11, ZNF146, CD2BP2, CCNB3, PRDM1, CENPL, AGBL5, OVOL3, NOS3, MEX3D, LMNB1, NRIP1, PKP4, MT1H, PPP1CB, PLEKHG4B, PCP4, CYC1, POU2F3,
NPM2, C19orf47, ROPN1, BOK, KRT73, LEUTX, PCBP2, H2BC12L, ZNF425, SP1, ZFP36L2, SP7, PKIG, PPM1F, MT1G, WEE1, PLK2, ABRAXAS1, CASP6, UBE2D3, PRDX5, AP1S1, KRT8, DLX2, ZNF366,
TNNI2, NCOA1, POLR2C, AR, RBMS3, HOXD9, SLC5A5, NME2, NLRP2B, SOX11, RUNX1, ZNF177, ANKRD49, NHLH1, H2AX, ZNF510, CLIC2, TJP3, HORMAD2, GINS4, MOV10, ATP2B1, XRCC1, TOX3, EEIG1,
TUBB4A, SALL4, LOC107987545, KDM4B, ZNF724, RBM26, ZYX, RBFOX1, SERPINA5, RTEL1, ATP2B2, TALDO1, DAZ1, PTPA, NFILZ, A1CF, ZNF331, MITF, UBTF, CRK, VCPIP1, TBX15, POLK, MLF1, ZNF418,
DTWD1, ZNF302, RBFOX3, PPM1A, MKX, HMGA2, AK6, TRRAP, PPM1H, ATRIP, GRHL1, UHRF1, KIAA1614, RTF2, DNASE1L2, SPATA31H1, CAPZA3, TUBB6, ERF, CPSF2, XPA, C1QBP, PIP4K2B, COPRS, PPP1R8,
LARP1B, BLM, RBP1, DHX30, L3MBTL3, CLK2, AKAP8, MSH3, SP100, MRTFB, CXXC4, MT1F, EEF1E1, ZBTB11, MEIG1, NELFA, LIN28B, SFR1, AASS, MAGEB6B, PEX14, USP22, ZIC2, SNAPC3, SENP7,
PRKRA, CABYR, TP53INP2, OTUD7B, CDK2AP2, SP9, SQLE, PIK3R2, ZNF415, CCND2, LCOR, RANBP3, C20orf204, ZNF765, EFCAB6, FOXO6, POLDIP3, TFCP2, OLIG1, ARHGAP11A, ELOF1, CARF, ANXA13, FOXP1, GTF2IRD1,
VCX3A, MLLT6, BTG1, PRKDC, TGIF2LX, GORASP2, XPO4, KPNA6, UIMC1, KPNA1, EBF3, FTSJ1, TRAK1, INO80D, PAX4, ARGFX, IKBKG, EHF, PIP5K1A, POLR1F, NFIB, NR0B1, ZNF354A, MYO6, BRCA1,
S100A5, ZNF776, ZNF689, POP5, RBMS2, RLIM, KLF15, DTNB, ZSCAN2, ZNF804A, LIMD1, LGALS9B, FOXF2, ATP5PB, PDLIM4, FHL1, SHOC2, GOLGA8G, STAG1, CSNK1D, WDR38, ORC1, CDC14B, C1D, MLXIPL,
RABEP2, ATXN1, CENPM, MDH2, FUBP3, SETD1B, DNPH1, ALS2, TTF1, ALX3, ZNF668, IRAK4, CIRSR, KDM5A, KNL1, DFFB, TSPYL1, DECR1, CSRP2, DUSP26, UBXN7, ZCCHC7, RGS3, SOX12, XRCC6,
DMRTA2, MAD1L1, L3MBTL1, THAP7, MTMR2, DDX20, HOXB2, EIF1AD, PHOX2B, CYLC2, PYDC1, SEPTIN2, PURG, ZNHIT1, H2BC3, RPSA, YTHDF2, TUBA3E, DLX4, ALDH3A2, DCLRE1C, SMG7, ACACB, SPRY2, PUS10,
TAF10, TESK2, GZF1, ETV1, ZNF726, DAZAP1, TSPYL2, ZNF33B, DTX3L, HELQ, NR3C2, ANAPC11, STRN3, GRHL3, RPAIN, ZBTB7B, PADI3, HEXIM2, UBE2QL1, XPO7, CLK3, ERCC5, LSM5, ZNF502, CCNK,
PSMD7, SAP130, TICRR, CREB3L1, ZNF563, TCL1A, CIRBP, ACTL7A, IRF2BPL, ITPA, OVCA2, POLN, TDP1, MSMB, FOXD4, CENPW, MAT2A, GFI1B, NPAS4, NKX2-8, GOLGA8S, ADRA1A, OTUD7A, CREB1, LSM1,
NR3C1, POLR2H, ZNF517, TMEM72, GTF3A, PPM1M, FRAT1, TEN1, EGLN1, RAI1, MLLT3, NFATC3, RCOR1, KCTD1, CENPV, ZNF350, RNF168, SNF8, RPAP2, HLF, YWHAB, ARID1A, EXOSC2, SP2, ZNF599,
LYL1, ZNF766, YEATS4, ZC3H12D, RAB30, DDX47, STRIP1, FOXO1, TCERG1, HELT, HNRNPH2, FOXB2, ZNF124, MAGEA9, ZKSCAN8, PRRX1, DENND1B, TTC4, ZNF417, ECD, EPN3, FGF13, ZSCAN26, ZBTB32, LPXN,
TCTN3, GOLGA6C, ATOH8, HSPA4, BHLHA15, PRPF31, THRAP3, PANK3, MAMSTR, RAB3GAP1, CPEB3, SIX1, MT1HL1, UBE2Q2, EGR4, ZNF701, MAGEA10, SOX3, MFAP3L, HIVEP2, ANAPC7, ZNF799, GCNA, PARN, CEP43,
ZFP37, PALD1, DPAGT1, H1-0, CBX7, METTL21C, SRARP, ZNF667, DNAJC6, PIN4, EIF3E, TBX3, ZNF763, ZNF358, RPS7, NKX2-2, NR1H3, ZMYM2, SACS, PKD1, LSM11, HDAC10, CACNA1A, BEX1, RBM14,
H2AC11, ZNF786, LPIN3, DHX15, USP11, HSF2, ZNF211, MOB3A, DDX19B, MAFB, SIAH1, FAU, PER2, CSNK1G2, HSPB7, NAIF1, SMG5, RAD18, CALM2, H2BC9, USP47, DMBX1, IRF8, ZNF714, CENPC,
RFX4, WDR5B, ISY1, RTCA, HOXA5, IKZF4, TENM2, CENPP, CDK1, NSD2, ZFPM1, STOX2, SUPT4H1, DKC1, CRADD, TRIM24, ZSCAN31, ZFP69, PAX1, NTAQ1, DUSP5, TRMT10A, TADA1, CASP7, SUV39H1,
ZNF257, LITAFD, EXOG, TUBA3C, RBM27, ZNF22, HIF1A, APCS, GMCL2, RAB2A, TLE7, PPP2R1A, NLRP5, ZNF551, USP17L12, DSCC1, EGR2, H1-7, SARS1, INTS9, LHX6, ERGIC2, ZFPL1, GINS3, ZNF224,
PLK4, CYP2D6, PKMYT1, RERE, SMARCA4, RARA, NUDT4B, ING2, FABP9, CYB5A, ABL1, BPTF, CSRNP1, EEF1G, RPL10, NANOS3, MNT, APOB, AFG2B, HDHD3, HES6, ZSCAN22, AIRE, FBXO38, MLKL,
MED26, ATF6, USP42, ZNF749, MT1M, RAD51C, TSPY8, FOXR1, RBM11, KDM5B, APBB2, PIN1, MSRB1, TRIM15, LMO1, AKIRIN2, PMIS2, LDHC, CDKL3, SYNE1, ZNF574, ZNF160, APLF, JMJD6, TERF2,
PFDN5, PFDN4, LYN, TGIF2, IMPDH2, VDAC2, RPP21, GBX2, APOBEC3C, FBL, HSFY1, DST, ZNF362, ZNF716, ZW10, GSTM3, COXFA4L3, USP46, ZBTB16, ZNF385D, ZNF644, ARID4B, MAPK8, TRIP12, DUXB,
PTPRE, DONSON, SNRPE, KIN, TCEA2, TFCP2L1, BUD13, SNRPD1, VDAC3, EIF4G1, HTRA2, SALL1, HEXIM1, WTIP, SERPINB9, NSUN2, DPCD, CUX2, TCEA3, TRIP6, CSNK1A1, XIAP, TNRC18, SHMT1, MT1A,
RECQL4, EDC4, CHAT, LOXL3, LEO1, CAND1, TAF9, ZNF571, NR4A2, CTDP1, TOP3A, ATOH7, EIF4ENIF1, CRYGC, NELFE, ZXDA, ZNF135, GOLGA8N, RIOK2, WDR26, HSD11B1L, PLD4, PDIA3, SNW1, ZNF621,
CHEK1, RER1, NFYB, TPT1, GPRASP3, ZNF221, SAGE1, TRIP4, ANXA7, NKX6-2, POGK, METTL6, LRPAP1, KRT6A, MAFF, CHP1, ZNF568, NAF1, TSLIG1, PFDN2, BICRA, OVOL1, SUPV3L1, EID3, DGKB,
TBCB, USP17L15, DUX3, ZBTB8A, CCNA1, PADI2, EHD3, NOS1AP, AZIN1, TP53BP2, MYC, UBE2C, PLCB1, ZNF823, DDX42, CDK8, NEK11, PSMB8, TRDMT1, SMARCB1, CIART, ZSCAN29, PIF1, NFE2L3, SART3,
FOXD4L5, F8A1, BIRC5, MAGEA4, NDC80, NEK7, MSH2, ANP32B, MRPL44, KLF12, SH3BP1, LRPPRC, CPEB4, ZFY, PASD1, UPF3A, SMAD2, TRUB1, JUP, NDUFA9, KRT9, TSPYL6, CCNE1, RFC3, UBE2J2,
MASTL, PBXIP1, SRSF1, SPRYD4, MACROD2, INTS5, NCOA4, ZNF485, OSR2, IDH3B, NOAZFP, DDB1, ZNF256, PBX4, PRDM2, AKTIP, CHPT1, ACTR10, ADI1, CHMP4A, PDXK, ZNF197, S100B, PTPN11, NEUROG2,
SNAI2, WWOX, ZNF879, RBP2, HOXB1, LUC7L3, TEKT5, CENPH, NPAS3, EEF1AKMT2, RPS3, HDGFL1, NTHL1, SAP30L, MX2, SLFN14, BNIP3, PDZD7, SEPTIN7, DTWD2, SLF2, BHLHE41, BCL3, MGST2, SF3A1,
HOXA3, RIPPLY1, TRIM35, PRPF6, SH3BGRL, RAC1, ZNF669, CEP57, PSMC3, COPS9, RELA, TGIF2LY, PTK2B, FAT1, ZNF853, ZNF616, UFSP2, SCAF8, TRA2A, EED, BRD4, RRAGB, SREBF2, FOXH1, PTBP1,
PDHA1, VCX3B, ANXA3, ZNF846, RPL4, PHF10, S100A12, MOK, ZNF513, PHF13, RNF125, GSK3A, ZNF793, IRF2, PPAN, TIGD2, MEIOC, PARP15, ARVCF, TMEM163, TCFL5, PAX6, LIMK1, POU1F1, SOX7,
PRCC, SLFN11, TENM1, LIPA, RDH16, TEX35, USP13, TTI1, SMYD4, PKN1, USF1, NKX2-6, ZBTB1, TUBG2, ZNF341, DOT1L, MAPK7, AGO4, CASP3, PDCD11, ZNF143, PRSS37, BHLHE23, CIZ1, PPP1CA,
NIPSNAP3A, SMAD5, MAGEB5, UBE2V2, VXN, PRKACB, CCNE2, UBE2B, SPMIP6, PRKCSH, ASB2, ELL3, TBX20, NKX2-4, VPS4A, SMYD1, ZFP69B, SKIC8, RPL18, ADPRS, PIWIL1, CAPG, SMARCC1, RRAGD, EHMT1,
ZNF625, ACADM, PCGF5, SCAND1, NKX2-3, FUBP1, ZFP41, OMP, GBP4, TADA2A, IRX2, SACK1G, SCX, FOXP4, H3C1, KRT5, ID1, STEEP1, PSMB3, BRF2, PABPC1L, TSC22D1, RPP25, APBB1, LHX8,
MED21, THOC6, FABP6, SLTM, SMC1A, BIRC2, PPP6R2, CLIP3, KDM1A, ZNF446, WDR4, LYRM4, CREM, RNF40, DCAF6, ATF1, MCMDC2, ZNF555, RBM47, EXO5, PLSCR2, SENP3, PLCZ1, SCRT1, SPDYA,
INTS2, NASP, PPT1, RHOXF2, NSL1, CBS, METTL3, FOXB1, ZNF582, LSM7, MIS12, KHDC4, LMO4, ZBTB9, ATRAID, MRPL40, ZNF709, ZNF648, BACH2, ARL4C, ARNT, H1-2, GTF2I, SLC39A11, CACYBP,
RNPC3, ZNF181, PCID2, MAFA, ZNF333, PPP4C, LIPF, ZNF852, CTR9, H2BC15, HSPA1L, BAZ2B, MBD3L2, KPNA3, JARID2, SKIL, CYP2A13, ZNF507, SEPSECS, GCM1, RRAGC, ZNF432, HDAC7, CDT1, ZNF543,
RAD9A, CCNC, COPS3, NOSIP, SLC5A1, H2BC12, HSPA14, ZNF850, SUMO2, BAG5, CAPN3, DLX1, SP8, KMT5C, SCML1, ANP32E, RPL13A, NFE2L1, DHRS4, RFC5, CDC25C, MTA1, KBTBD2, CYP4F2, MYB,
TNK2, H1-5, PNMA5, SOX10, HAPSTR1, S100A13, PPHLN1, FXR1, PABIR1, IFI35, PWP1, PRICKLE4, ZBTB46, BTG3, CHD8, GEMIN8, CSNK1E, NECAB3, APOE, MSX2, SETD1A, SEPTIN4, MED14, IRX3, ZNF679,
KDM7A, FHOD1, TNPO1, GOLGA8M, TET1, THYN1, SETDB1, RBX1, CRY2, NAA38, ARPC4, SMAD4, SND1, RNF216, E2F5, OTX2, POLR2F, EDF1, RPP30, PRDX4, HOXA11, CSNK1A1L, HOXD8, SFMBT2, PTPN14,
KRT76, AARSD1, RHOXF2B, E2F3, SLU7, FOXP2, PRX, CC2D1A, AQP8, NFIA, FABP12, BRPF1, ID3, C16orf78, NTAN1, MYF5, RAD51D, CYP2W1, NXF2, PSMA3, TRA2B, TCF7L2, ARL3, KPNB1, SSBP4,
SF3A3, GID8, FOXD4L3, RPL10L, RBL1, EBF4, SIRT5, TEKT4, S100PBP, TFAP2A, FMN1, NABP1, COPS5, UBB, FBXO11, SVIL, DACT1, KHSRP, UPF2, ZNF44, GPKOW, MAPK9, PAK2, TAF1B, TBX5,
IMPDH1, SP140, ZNF354B, ZBTB14, ALKBH1, LDB2, UBR5, RNF34, FBXO25, USP9X, SCFD1, NLRC5, MECOM, JAK1, TH, IL33, SARNP, CENPA, PTP4A3, OSR1, ZNF804B, NOS1, LSM8, BCLAF1, MACROH2A2,
FOXF1, LIPK, PHC2, NTMT2, ZNF236, NAB1, RPP38, ZC3H12B, FGF10, ZMYND11, HOXD13, KAT2B, PATZ1, ZBTB6, MDFIC2, PHC1, HNRNPR, BORA, KDELR3, FEZF2, KPNA4, PHF8, DGKD, DMRTB1, SH3RF2,
GARIN4, ATAD2, TIGD1, NONO, ZNF14, MDC1, UFL1, TFPT, BUD31, CMTR2, OAS3, CMAS, CITED1, BTF3, UBA1, TLK1, ZNF23, DNASE1L1, CDC7, UCHL5, SIM2, PRIMPOL, SYNCRIP, MLXIP, C3orf38,
MAPK15, KAT5, SLC39A9, RUFY1, LIN54, BEND6, PASK, RUNX1T1, SRPK1, VGLL3, HABP4, HNRNPC, PPP2CA, FER, NUAK1, RPP14, KIF18B, UTF1, TENT5B, FGF2, ZBTB49, CSTF3, MESP1, AP1S3, IER3,
ZNF775, MND1, UBLCP1, UBC, TLK2, HIVEP3, BTG2, UBE2E1, ZNF624, UACA, CENPN, H3-3A, WTAP, ZNF280B, FAM170A, RDH14, TOP2B, GORASP1, UVSSA, IRAK2, DUSP29, ZNF883, CS, CENPB, TOPORS,
TOP2A, ZNF521, USP4, METTL8, SNRNP70, FYB1, APC, ZNF681, ARID3C, HMX3, TRIM33, KLK1, IFT20, COMMD1, APPL2, PSMA5, ERCC6, P3H1, HSPA5, TUB, JADE1, PRKAA2, SAP18, GTF3C6, KHDRBS3,
RANGRF, GOLGB1, HOXB5, RIC3, SMC5, ZNF527, ZNF462, PMAIP1, RUBCNL
